Organism: Homo sapiens
Source: Harmonizome dataset DisGeNET Gene-Disease Associations
Set type: disease
Association: gene-disease associations curated from genetic association studies
Measurement: genetic association by data aggregation from genome-wide association and other genetic association studies

Genes (252):
ACE, ACR, ADIPOQ, ADM, AGT, AHR, AICDA, AIM2, ANP32B, AOC3, APOE, APOH, APOM, AQP4, ARHGDIB, ARID3A, ATG5, ATN1, AXL, B2M, BANK1, BAX, BCL2, BDNF, BLK,
BMPR2, BTG3, C1QL1, C3, CALM1, CALM2, CALM3, CALR, CAMK4, CAMP, CAT, CCL19, CCL2, CCL5, CCR1, CCR5, CCR6, CD14, CD180, CD247, CD28, CD33, CD36, CD40, CD40LG,
CD48, CD70, CFH, COX8A, CR1, CRH, CRP, CSF2, CSF3, CTLA4, CTRL, CXCL10, CXCL13, CXCL8, CXCR3, CXCR4, CXCR5, CYCS, DNASE1, DNMT3A, DOCK11, DTX1, ELANE, ELK1, EPHB2,
ESR1, ETS1, F3, F5, FAS, FASLG, FCGR1A, FCGR2B, FCGR2C, FCGR3A, FCN2, FCRL3, FEN1, FN1, FOXP3, FPR1, GABRP, GAL, GATA3, GLS, GLT1D1, GORASP1, GRIN2A, GSN, GZMB,
HAVCR2, HIF1A, HLA-B, HLA-DPB1, HLA-DQA1, HLA-DQB1, HLA-DRB1, HLA-G, HMGB1, HMGN2, HNRNPC, HNRNPDL, HRAS, HSP90AA1, HSP90AB1, HSPA1A, HSPA1B, HSPA4, HSPB1, HSPB2, HSPB3, ICOS, IFI16, IFIH1, IFNA1,
IFNA13, IFNB1, IFNG, IKBKE, IL10, IL12B, IL15, IL17A, IL17F, IL18, IL1B, IL2, IL21, IL22, IL23A, IL2RA, IL37, IL6, IRF5, IRF7, IRF9, ISG20, ITGAM, JAK2, KCNH4,
KCNH8, KIR2DL5A, KIR2DL5B, KLF5, KLK3, KRT20, LAIR1, LDLR, LEP, LGALS1, LSM2, LTA, MAPK1, MDM2, MEF2D, MERTK, MICA, MIF, MMP3, MS4A1, MTX1, NBEAL1, NCR1, NCR2, NFIL3,
NHS, NOD2, OAS1, PADI4, PDCD1, PIK3CD, POU4F1, PRL, PTN, PTPA, PTPN22, PTPRC, RAB4A, RASA1, RBM45, RELA, RFX1, RLN2, RNF128, RNPC3, RO60, ROCK2, S100A1, S100B, SELL,
SELP, SEMA7A, SERPINE1, SGMS1, SGSM3, SH2B2, SIGIRR, SIGLEC1, SLAMF6, SLC5A11, SMN1, SMN2, SNRPC, SNRPD1, SNRPN, SNURF, SOAT1, SPTAN1, SRI, STAT1, STAT3, STAT4, STAT5A, STAT5B, STMN1,
SYT1, TAP2, TASL, TGFB1, TLR2, TLR9, TNF, TNFAIP3, TNFRSF13C, TNFRSF17, TNFRSF1B, TNFRSF4, TNFSF13, TNFSF13B, TNFSF4, TREM1, TRIM21, TSPO, TYK2, UCHL1, VDR, VHL, WNK1, XCL1, XKR6,
ZAP70, ZSWIM2

Set: Encephalitis, St. Louis
Link: https://www.disgenet.org/browser/0/1/0/C0014060
